Organism: Xenopus tropicalis
Source: Gene Ontology annotations
Aspect: molecular function
Evidence codes: IBA biological aspect of ancestor

Genes annotated directly (1):
- slc28a3 (solute carrier family 28 (concentrative nucleoside transporter), member 3): enables, IBA

GO term: pyrimidine- and adenosine-specific:sodium symporter activity
Enables the transfer of a solute or solutes from one side of a membrane to the other according to the reaction: (pyrimidine nucleoside or adenosine)(out) + Na+(out) = (pyrimidine nucleoside or adenosine)(in) + Na+(in).
Identifier: GO:0015389
Parent terms: is a purine nucleobase transmembrane transporter activity; is a pyrimidine nucleobase transmembrane transporter activity; is a nucleoside:sodium symporter activity; is a nucleobase:monoatomic cation symporter activity
